Gene set: MP:0005065 abnormal neutrophil morphology
Species: Mus musculus
Database: Enrichr library MGI Mammalian Phenotype 2017
Set type: genes associated with a phenotype

Genes (17):
Dcc Abcg5 Asxl1 C3 Cebpe Cxcr4 Egr1 Ffar2 Gfi1 Itgam Lbr Lyst Myh9 Pfdn1 S100a9 Samd9l Smap1
